C12orf57
Homo sapiens, miEAA, NPInter mature

microRNAs (14):
hsa-miR-34c-3p hsa-miR-1231 hsa-miR-615-3p hsa-miR-449a hsa-miR-1299 hsa-miR-1321 hsa-miR-221-3p hsa-miR-34a-3p hsa-miR-331-3p hsa-miR-4288 hsa-miR-449b-3p hsa-miR-3142 hsa-miR-632 hsa-miR-149-3p
